LINC02204
Homo sapiens, Enrichr library lncHUB lncRNA Co-Expression

Set type: genes whose expression correlates most with the named gene across public RNA-seq samples
Resource: https://amp.pharm.mssm.edu/lnchub/

Genes (100):
NODAL TEAD4 CBLN4 LTBP4 TRIML2 TBX18 UACA CTAG1B LHFPL6 ZNF208 VENTX DPPA2 CACNA1G SERPINB9 ZNF534 TCF7L2 HESX1 GDF3 LIN28B GBX2 NGF HOXB1 CRHR1 TERF1 DNMT3L
ZNF492 DND1 CCDC102A RASL11B SALL4 TLE7 LINC02210-CRHR1 S100A3 WNT8A PNMA6E SOX3 ZNF676 KLF18 ZFP57 TRIM71 ARID3B ZFP42 CACNG5 NOTUM TLE1 ASPSCR1 OOEP DPPA4 TRIM75 TENM3
ZYG11A NPAS1 L1TD1 RPL4 HOXD12 NLRP2B NFATC4 NANOGP8 DNMT3B NANOG EBF3 FZD1 ZSCAN10 PRDM14 BCOR DACT1 NKX3-2 POU5F1B LIN28A KRT28 ZNF682 C2CD4C ZNF728 POU5F1 PRPH
NLRP7 DPPA3 ZIC3 CHST8 MEOX2 SLC7A3 IGF2BP1 NXPH4 KLF17 FAM9C GRM4 ZFTA ISM1 ZNF723 SCX DOCK6 ZNF878 CEP112 ZNF578 PRR23B PRR35 TET1 FRAT2 TRIM60 MAFA
